Organism: Homo sapiens
Source: DisGeNET, all sources
Class: Disease or Syndrome

Score below 0.1, mostly text-mined (10):
HLA-C, IL17A, APOE, HLA-DOA, IFNG, IL4, IL9, RXRB, XPR1, NOD2

Disease: Guttate psoriasis
UMLS: C0343052
